Set: PMC7968000 F3
Species: Homo sapiens
Database: Enrichr library PFOCR Pathways 2023
Study: PMC7968000
Set type: genes read from a pathway figure of a published paper
Resource: https://pfocr.wikipathways.org/

Genes (9):
- ADAM17 (ADAM metallopeptidase domain 17)
- BMP7 (bone morphogenetic protein 7)
- CDKN1A (cyclin dependent kinase inhibitor 1A)
- FUS (FUS DNA/RNA binding protein)
- MYC (MYC proto-oncogene, bHLH transcription factor)
- RRM2 (ribonucleotide reductase regulatory subunit M2)
- SET (SET nuclear proto-oncogene)
- TCF4 (transcription factor 4)
- TLE1 (TLE family member 1, transcriptional corepressor)
